Foxo6 (forkhead box O6)
Mus musculus, DoRothEA, low-confidence levels D and E

Confidence scale: A (highest, curated) to E (lowest, predicted from motifs or co-expression)

Confidence E, positive mode of regulation (831):
1700003E16Rik, 2310033P09Rik, 6430571L13Rik, Abat, Abca2, Abcc9, Abcg4, Abhd14a, Abhd3, Abhd4, Abhd8, Abr, Acap3, Acbd4, Acd, Ace2, Acot7, Acox3, Acsm2, Acsm5, Adam11, Adamtsl5, Adap1, Adgra3, Adgrb1,
Adgrl1, Adi1, Adissp, Agfg1, Agrn, Ahdc1, AI837181, Ajm1, Ajuba, Aldh3a1, Aldh4a1, Alg1, Alox12, Alox15, Amt, Ankrd13b, Ankrd23, Ankrd28, Anks1b, Ano2, Ap1s2, Ap3d1, Ap5z1, Apbb1, Aplp1,
Apoo, Arhgap21, Arhgap33, Arhgap44, Arhgap6, Arhgef10l, Arhgef25, Arid5b, Arl2, Arl8b, Armcx4, Art1, Art5, Arvcf, Asb2, Asgr1, Asgr2, Asic1, Atad3a, Atf7ip2, Atp1b2, Atp6v0e2, Azin2, B3gnt9, B4galnt3,
B4galnt4, B9d1, Bad, BC017158, BC034090, Bcam, Bcar1, Bcl7c, Bclaf3, Bco2, Begain, Bend5, Bmal1, Bmp7, Bnc2, Brd4, Brsk1, Btbd10, Btbd2, Btbd3, C1qtnf4, C1qtnf7, Ca11, Ca9, Cabin1,
Cacna1c, Cacna1h, Cacna2d2, Cacnb2, Cadm4, Cage1, Cand2, Capza1, Capza1b, Card6, Carns1, Caskin1, Castor1, Cby1, Ccdc102a, Ccdc106, Ccdc24, Ccdc74a, Ccdc8, Ccr10, Cd320, Cd81, Cdc50b, Cdh18, Cdk20,
Cdyl, Cep131, Cep76, Cfd, Chadl, Chchd6, Chpf, Cic, Cited4, Ckb, Clcnka, Clcnkb, Clec11a, Clstn1, Cltrn, Cmtm5, Cnn1, Cnnm1, Col16a1, Col4a5, Col9a1, Col9a2, Colgalt2, Comp, Coprs,
Copz2, Cpeb1, Cpne6, Cpne9, Crb3, Crip1, Crip2, Crispld1, Crmp1, Cry2, Ctf1, Ctsf, Ctxn1, Cuta, Cxxc5, Cyp2r1, Cyp4a10, Cyp4a30b, Cyp4a31, Cyp4a32, Cyp4f18, Cys1, D630003M21Rik, D8Ertd738e, Dact3,
Dazap1, Dbp, Dcp1b, Ddah2, Ddx52, Deaf1, Decr2, Defb15, Defb22, Defb34, Dennd2b, Dennd5a, Dennd6b, Dgkb, Dhrs3, Dhrs7c, Dlg4, Dlgap1, Dmtn, Dnah2, Dnah5, Dnajc16, Dnali1, Dnmt1, Dpm3,
Drc12, Dscaml1, Dtx3, Dusp15, Dvl2, E2f6, Ebf4, Eci2, Eci3, Ecrg4, Edn1, Eef1e1, Eeig1, Efemp2, Efhd2, Efnb3, Efs, Eif2ak1, Eif3b, Eif3j1, Eif3j2, Eif4g3, Elac2, Emd, Eno2,
Entpd2, Epb41l3, Ephx3, Epn2, Eps15l1, Eps8, Erbb2, Erc1, Ercc4, Errfi1, Evc, F13a1, Faah, Fam107b, Fam117a, Fam131c, Fam171a2, Fam20c, Fam221a, Fam50b, Fam98c, Fbxl16, Fbxl18, Fbxo16, Fbxo2,
Fbxo24, Fbxo25, Fcho1, Fdft1, Fgd5, Fgfr4, Fkbp8, Fn3k, Focad, Frmd4a, Frmpd4, Fxyd6, Fzd2, Fzd7, Fzd8, Fzr1, Gal3st1, Galnt15, Galnt16, Galt, Gamt, Garnl3, Gart, Gas2, Gas6,
Gas7, Gbe1, Gclm, Gdf15, Gdi2, Get4, Ghrl, Gjc2, Gli1, Gli2, Glis3, Glp2r, Glyr1, Gna12, Gnal, Gnaz, Gnb3, Gnb5, Gpcpd1, Gpr108, Gprasp1, Gprasp3, Gpsm1, Grcc10, Grik5,
Gstm5, Gstm7, Gzmb, Gzmc, H1f10, Haao, Hacl1, Hao1, Hba-a1, Hba-a2, Hbb-y, Hcfc1r1, Hdac11, Hdac9, Hoxa4, Hpcal1, Hrh1, Hs3st3a1, Hsh2d, Hyi, Ica1, Iffo1, Ifne, Ift43, Ift88,
Igsf6, Igsf8, Il11ra1, Il11ra2, Il33, Il34, Il5ra, Inafm1, Ing4, Inpp5j, Insr, Iqsec1, Iqsec2, Irag1, Irf2bp1, Isyna1, Itfg2, Itpr1, Jakmip3, Junb, Jund, Kank1, Kazald1, Kcnh2, Kcnip4,
Kcnq1, Kcnq4, Kctd13, Kdm4c, Kdm5a, Kiz, Klf1, Klf6, Klhdc8b, Klhdc9, Klhl2, Klhl22, Klrg1, Kmt5c, Ky, L3mbtl4, Lamb2, Laptm4a, Ldb2, Ldha, Ldoc1, Lhpp, Lipi, Lmntd2, Lmtk3,
Lrp3, Lrrc47, Lrrc4b, Lrrc75b, Lrrtm1, Lsm4, Ltbp3, Ltbp4, Lypla2, Macrod1, Macrod2, Maged2, Mamstr, Map1lc3a, Map6, Map7d2, Mapk15, Mapk8ip1, Mapre3, Matcap1, Mc2r, Mcm8, Mdk, Med15, Metrn,
Mettl21a, Mfap4, Mgp, Mib2, Mical2, Mid1, Mief2, Miip, Mindy4, Mink1, Mipep, Mmp23, Mob2, Mok, Morn1, Mpdz, Mpp2, Mppe1, Mprip, Mroh7, Mrpl36, Mrpl55, Mrps25, Mrps26, Msrb2,
Mtmr11, Mtus1, Mus81, Myc, Myo15a, Myoz3, Mzt2, Nacad, Napb, Nat14, Nav2, Ncor1, Ndn, Ndrg2, Ndufa9, Nenf, Net1, Nfix, Nhlrc4, Nicn1, Ninj2, Ninl, Nip7, Nipal3, Nipsnap1,
Nlgn3, Nme3, Nme4, Noc2l, Nop14, Npas1, Nphp4, Npm2, Npr2, Nr1d2, Nr2c2, Nras, Nrbf2, Nrip1, Nrl, Nrxn2, Nsfl1c, Nt5m, Ntf3, Nthl1, Nucb2, Nudt18, Numbl, Nup42, Nup98,
Nxnl2, Nxph1, Nyap1, Obscn, Obsl1, Or10a4, Or10g3, Or10g3b, Or11g1, Or4q3, Or51f1, Or51f1d, Or51f1e, Or51m1, Or51v14, Or51v8, Or52i2, Or52j3, Or52l1, Or5p57, Or5p80, Otulin, Ovol2, P3h3, P4htm,
Pacrg, Pacsin3, Pagr1a, Pagr1b, Pak4, Pard6g, Pbxip1, Pcbp4, Pcgf2, Pcna, Pcsk1n, Pdcd1lg2, Pde6b, Pdlim3, Pdlim4, Pdlim7, Pdxdc1, Pdzd4, Peli3, Phf1, Phf19, Phgdh, Phka2, Phldb3, Piga,
Pigq, Pigw, Pitpna, Piwil2, Pkd1, Pknox2, Pkp2, Pla2g2a, Plaa, Plac9, Plcb1, Plcd4, Plcl2, Pld2, Pld3, Plekhg3, Plekhg5, Plekhh3, Plgrkt, Plppr2, Plxnb2, Poln, Ppdpf, Ppef1, Ppfia4,
Ppfibp2, Ppp1r16a, Ppp1r3f, Prkar1b, Prkcq, Prl, Prn, Prnd, Prnp, Prpf40b, Prph, Prr36, Prr7, Prrt1, Prrt2, Prrt3, Prss50, Psd, Psd3, Pspc1, Ptch2, Ptov1, Ptprs, Rab36, Rab3a,
Rab7b, Rad51ap2, Raf1, Rai1, Ralgapa2, Rarres2, Rbak, Rbm11, Rbm38, Rbp1, Rcc2, Rcor2, Reep2, Rergl, Rflna, Rftn1, Rfx1, Rfx3, Ribc1, Rin2, Ring1, Riok1, Rln1, Rnaseh2c, Rnd2,
Rnf182, Rnf212b, Rnf31, Rogdi, Rpgrip1, Rpl11, Rps6, Rps6ka3, Rtbdn, Rtkn, Rusc1, Sall2, Samd11, Sbk1, Scarf2, Scn2a, Scx, Sdcbp2, Sdha, Sec23b, Sec61a2, Selenow, Sema3b, Sema6c, Septin5,
Serpinb6a, Serpinb6b, Serpinb6c, Serpinb6d, Serpinb6e, Serpinb8, Serpind1, Sgca, Sgcg, Sgsm1, Sh2b1, Sh2d4a, Sh3glb2, Sh3kbp1, Sh3yl1, Shank1, Shb, Shf, Sirt2, Six5, Slain1, Slc16a11, Slc22a17, Slc25a29, Slc25a42,
Slc39a4, Slc47a1, Slc4a3, Slc67a1, Slco1a1, Slco1a4, Slco1a5, Slco1a6, Smarca2, Smarcd3, Smg1, Smim1, Smim10l2a, Smo, Smpd3, Snrpn, Snx21, Sod3, Sox12, Sox15, Sox5, Sp8, Spaca6, Spag6l, Spata6l,
Specc1, Spef1, Speg, Sppl2a, Spsb3, Sptbn4, Ssc5d, Ssh3, Sstr5, St6galnac5, Stam, Stk35, Stmn3, Sun1, Svip, Swap70, Sycp2l, Syngr1, Syt17, Taf1b, Tango2, Tas2r103, Tas2r109, Tas2r110, Tas2r113,
Tas2r115, Tas2r116, Tas2r117, Tas2r120, Tas2r123, Tas2r125, Tas2r129, Tas2r136, Tas2r140, Tbc1d14, Tbc1d5, Tcea2, Tcea3, Tceal3, Tceal5, Tceal6, Tceal7, Tcf3, Tcf7l1, Tekt1, Tekt3, Tex56, Tfap4, Tfeb, Tgif1,
Thap7, Thbs3, Thrb, Tle2, Tle5, Tmcc2, Tmco4, Tmed4, Tmem108, Tmem121, Tmem130, Tmem158, Tmem160, Tmem178, Tmem179, Tmem200b, Tmem205, Tmem231, Tmem240, Tmem25, Tmem33, Tmem8b, Tmem9, Tmem9b, Tmprss15,
Tnfrsf1a, Tnfsf12, Tnfsf14, Tnk1, Tnnt3, Tnp2, Tnpo2, Tnrc18, Tnrc6a, Tom1l2, Tpm2, Trdmt1, Trib2, Trib3, Trim16, Trim34a, Trim34b, Trim46, Trio, Trip12, Trip6, Trp73, Trpd52l3, Tspan4, Tspoap1,
Ttc39b, Ttyh2, Tub, Tubb4a, Tubg2, Tubgcp5, Ube2d1, Ubr4, Ubxn10, Uhrf2, Usp11, Usp47, Vamp2, Vegfb, Vipr2, Vps35l, Vps37d, Vti1a, Wdr35, Wdr37, Wdr86, Wdr90, Wfs1, Wnk2, Wnt10a,
Wnt4, Wnt5b, Wnt6, Wscd1, Xrn2, Xylt2, Ybx3, Yrdc, Ythdf2, Zbtb14, Zc3h12b, Zdhhc1, Zdhhc13, Zdhhc8, Zfp213, Zfp358, Zfp428, Zfp444, Zfp457, Zfp467, Zfp575, Zfp595, Zfp703, Zfp738, Zfp853,
Zfp865, Zfp953, Zfx, Zmym2, Zscan18, Zswim4
